retinol O-fatty-acyltransferase activity
Drosophila melanogaster, Gene Ontology annotations

Catalysis of the reaction: acyl-CoA + retinol = CoA + retinyl ester.

Identifier: GO:0050252
Parent terms: is a acyltransferase activity, transferring groups other than amino-acyl groups
Aspect: molecular function
Evidence codes: IEA electronic annotation

Genes annotated directly (1):
- mdy (midway): enables, IEA
